Organism: Homo sapiens
Source: Enrichr library DisGeNET
Set type: genes associated with a disease
Resource: https://www.disgenet.org

Genes (19):
- NUTM2B (NUT family member 2B)
- SHH (sonic hedgehog signaling molecule)
- TP53 (tumor protein p53)
- EGFR (epidermal growth factor receptor)
- TARID (TCF21 antisense RNA inducing promoter demethylation)
- WT1 (WT1 transcription factor)
- SNRPN (small nuclear ribonucleoprotein polypeptide N)
- IGF2 (insulin like growth factor 2)
- FOXD1 (forkhead box D1)
- TERT (telomerase reverse transcriptase)
- YWHAE (tyrosine 3-monooxygenase/tryptophan 5-monooxygenase activation protein epsilon)
- IRX2 (iroquois homeobox 2)
- OSR1 (odd-skipped related transcription factor 1)
- BCOR (BCL6 corepressor)
- NUTM2E (NUT family member 2E)
- CITED1 (Cbp/p300 interacting transactivator with ED-rich tail 1)
- NGFR (nerve growth factor receptor)
- THBS1 (thrombospondin 1)
- TCF21 (transcription factor 21)

Set: Clear cell sarcoma of kidney
